# HOMER3

Organism: Homo sapiens
Source: Harmonizome dataset Pathway Commons Protein-Protein Interactions
Set type: interacting protein
Association: protein-protein associations from low-throughput or high-throughput protein-protein interaction data
Measurement: association by data aggregation

homer scaffolding protein 3. This gene encodes a member of the HOMER family of postsynaptic density scaffolding proteins that share a similar domain structure consisting of an N-terminal Enabled/vasodilator-stimulated phosphoprotein homology 1 domain which mediates protein-protein interactions, and a carboxy-terminal coiled-coil domain and two leucine zipper motifs that are involved in self-oligomerization. The encoded protein binds numerous other proteins including group I metabotropic glutamate receptors, inositol 1,4,5-trisphosphate receptors and amyloid precursor proteins and has been implicated in diverse biological functions such as neuronal signaling, T-cell activation and trafficking of amyloid beta peptides. Alternative splicing results in multiple transcript variants.[provided by RefSeq, Mar 2009] (NCBI Entrez Gene Database, 9454)

Genes (68):
- DHX15 (DEAH-box helicase 15)
- FAT1 (FAT atypical cadherin 1)
- ANAPC13 (anaphase promoting complex subunit 13)
- HOMER1 (homer scaffold protein 1)
- PKN1 (protein kinase N1)
- SAAL1 (serum amyloid A like 1)
- APP (amyloid beta precursor protein)
- SNRNP40 (small nuclear ribonucleoprotein U5 subunit 40)
- FRYL (FRY like transcription coactivator)
- PLRG1 (pleiotropic regulator 1)
- ANAPC7 (anaphase promoting complex subunit 7)
- EFTUD2 (elongation factor Tu GTP binding domain containing 2)
- ABI3 (ABI family member 3)
- ANAPC2 (anaphase promoting complex subunit 2)
- TRPC4 (transient receptor potential cation channel subfamily C member 4)
- SNRPD3 (small nuclear ribonucleoprotein D3 polypeptide)
- RYR1 (ryanodine receptor 1)
- CDC26 (cell division cycle 26)
- RSRC1 (arginine and serine rich coiled-coil 1)
- PAX6 (paired box 6)
- CDC5L (cell division cycle 5 like)
- PPIE (peptidylprolyl isomerase E)
- MAD2L1 (mitotic arrest deficient 2 like 1)
- RUNX1T1 (RUNX1 partner transcriptional co-repressor 1)
- CDC20 (cell division cycle 20)
- SNRPE (small nuclear ribonucleoprotein polypeptide E)
- PAXBP1 (PAX3 and PAX7 binding protein 1)
- CDC40 (cell division cycle 40)
- FBXO5 (F-box protein 5)
- NEK2 (NIMA related kinase 2)
- CEBPB (CCAAT enhancer binding protein beta)
- DYNLL2 (dynein light chain LC8-type 2)
- CDC23 (cell division cycle 23)
- CCDC12 (coiled-coil domain containing 12)
- ANAPC11 (anaphase promoting complex subunit 11)
- SNRPD1 (small nuclear ribonucleoprotein D1 polypeptide)
- ANAPC4 (anaphase promoting complex subunit 4)
- ANAPC10 (anaphase promoting complex subunit 10)
- GRM5 (glutamate metabotropic receptor 5)
- SYF2 (SYF2 pre-mRNA splicing factor)
- PSMC5 (proteasome 26S subunit, ATPase 5)
- TRPC1 (transient receptor potential cation channel subfamily C member 1)
- ITPR1 (inositol 1,4,5-trisphosphate receptor type 1)
- CDC16 (cell division cycle 16)
- BUB1B (BUB1 mitotic checkpoint serine/threonine kinase B)
- CRNKL1 (crooked neck pre-mRNA splicing factor 1)
- PRPF8 (pre-mRNA processing factor 8)
- IKBKB (inhibitor of nuclear factor kappa B kinase subunit beta)
- PPIL1 (peptidylprolyl isomerase like 1)
- ANAPC16 (anaphase promoting complex subunit 16)
- CWC15 (CWC15 spliceosome associated protein)
- SNRNP200 (small nuclear ribonucleoprotein U5 subunit 200)
- TRPC5 (transient receptor potential cation channel subfamily C member 5)
- SNW1 (SNW domain containing 1)
- CDC27 (cell division cycle 27)
- ANAPC5 (anaphase promoting complex subunit 5)
- PSMA2 (proteasome 20S subunit alpha 2)
- SNRPD2 (small nuclear ribonucleoprotein D2 polypeptide)
- ISY1 (ISY1 spliceosome associated protein)
- FZR1 (fizzy and cell division cycle 20 related 1)
- AAR2 (AAR2 splicing factor)
- XAB2 (XPA binding protein 2)
- AQR (aquarius intron-binding spliceosomal factor)
- ANAPC1 (anaphase promoting complex subunit 1)
- EAF1 (ELL associated factor 1)
- SRPK2 (SRSF protein kinase 2)
- PRPF19 (pre-mRNA processing factor 19)
- MOS (MOS proto-oncogene, serine/threonine kinase)

Link: http://www.ncbi.nlm.nih.gov/gene/9454
